Set: sensory neuron axon guidance (GO:0097374)
Species: Caenorhabditis elegans
Database: WormEnrichr library GO Biological Process GeneRIF Predicted zscore
Set type: genes predicted for the term from their co-expression with genes already linked to it

Genes (200):
acy-1, acy-3, aex-3, agr-1, ajm-1, alg-1, apa-2, apl-1, asd-2, atf-2, atgp-1, B0198.3, B0353.1, B0393.5, bam-2, bicd-1, blmp-1, bug-1, C02B10.3, C08G9.2, C09F5.1, C11E4.6, C29H12.6, C35E7.4, cdh-1,
cdh-3, cdh-9, ceh-48, ceh-6, cest-16, che-3, chts-1, clc-6, clc-8, col-76, crb-1, cutl-26, cutl-28, D2005.6, daf-19, ddr-1, ddr-2, deb-1, dep-1, dex-1, dgn-1, dlg-1, dyf-7, dys-1, efn-2,
egl-19, egl-30, egl-44, egl-46, ephx-1, eva-1, exc-5, exc-7, F10G8.8, F11D5.1, F14B4.1, F14B8.5, F25F8.1, F26F12.3, F33G12.6, F38B6.6, F42C5.9, F43B10.1, F47G4.4, F52G3.1, F53B3.3, F53B3.5, F54E4.3, F57A8.1, fdgt-1,
fhod-1, fln-2, fmi-1, fmil-1, frm-2, frm-3, ftt-2, gei-13, gid-2, gldi-7, gldi-9, gly-6, gogo-1, grdn-1, hbl-1, hlb-1, hum-4, ifa-3, igcm-1, inx-1, inx-12, inx-13, inx-5, jac-1, jmjd-3.1,
jph-1, K09F5.6, K10D3.4, kin-29, ldb-1, lin-17, lntl-1, lrch-1, ltd-1, madd-2, magu-4, mig-10, mig-15, mig-6, miz-1, nab-1, ncam-1, ncx-3, nep-16, nlr-1, noah-2, nsy-4, osg-1, pat-2, pha-4,
plx-2, pqn-73, prmn-1, pros-1, ptp-1, ptp-3, ptr-25, ptrn-1, R03H10.2, rga-2, rgl-1, rhgf-2, rig-1, rig-3, rrc-1, rsf-1, scd-1, sdn-1, sdpn-1, set-19, shn-1, slo-1, sma-9, smp-1, snf-1,
soc-2, spc-1, sup-12, sup-37, syd-1, syd-2, syd-9, syg-1, syg-2, T13C2.3, T14B1.1, T19C4.1, T20F5.4, T28D6.4, tag-273, tag-278, tln-1, tmc-2, tmem-24, tns-1, toca-1, tsp-14, ttbk-7, ttx-1, ttyh-1,
twf-2, twk-11, uig-1, unc-112, unc-115, unc-36, unc-44, unc-53, unc-6, unc-70, unc-73, unc-83, vab-3, W01C8.5, W03G11.4, W06H8.6, wdr-62, wrk-1, Y64G10A.7, Y67D8C.9, zag-1, zfh-2, zfp-1, ZK287.1, zoo-1
